Phenotype: peripodial stalk
Species: Drosophila melanogaster
Database: FlyBase phenotype annotations (phenotypic class, or the anatomical structure affected)
Description: Stalk that connects an imaginal disc to the larval epidermis (Milner et al., 1984; Aldaz and Escudero, 2010). Differentiated components of the adult can evaginate from the disc via this stalk during metamorphosis (Milner et al., 1984).
Identifier: FBbt:00001763
Parent terms: is a portion of tissue

Genes whose perturbation gives this phenotype (1):
- hep (hemipterous): hep<r75> PMID:15363413
